Organism: Homo sapiens
Source: Rat Genome Database disease ontology annotations
Evidence codes: IAGP association of genotype and phenotype

Genes annotated directly (1):
- MCIDAS (multiciliate differentiation and DNA synthesis associated cell cycle protein): IAGP from ClinVar; IAGP from OMIM; IAGP from ClinVar PMID:24033266; 3 more

Disease: primary ciliary dyskinesia 42
A primary ciliary dyskinesia characterized by severe reduction or absence of multiple motile cilia in respiratory epithelia, onset of respiratory insufficiency soon after birth, recurrent upper and lower respiratory infections, and absence of laterality defects that has material basis in homozygous or compound heterozygous mutation in the MCIDAS gene on chromosome 5q11.2.
Identifier: DOID:0111855
Synonyms: CILD42; MCIDAS-RELATED CONDITION; primary ciliary dyskinesia 42 without situs inversus
Parent terms: is a autosomal recessive disease; is a primary ciliary dyskinesia
